thymine catabolic process
Aspergillus nidulans FGSC A4, Gene Ontology annotations

The chemical reactions and pathways resulting in the breakdown of thymine, 5-methyluracil, one of the two major pyrimidine bases present (as thymidine) in DNA but not found in RNA other than (as ribothymidine) in transfer RNA, where it is a minor base.

Identifier: GO:0006210
Synonyms: thymine breakdown; thymine catabolism; thymine degradation
Parent terms: is a pyrimidine nucleobase catabolic process; is a thymine metabolic process
Aspect: biological process
Evidence codes: IBA biological aspect of ancestor

Genes annotated directly (1):
- ANIA_03591 (CoA-acylating methylmalonate-semialdehyde dehydrogenase): involved in, IBA
